protein binding (part 36 of 61)
Homo sapiens, Gene Ontology annotations

Binding to a protein.

Identifier: GO:0005515
Synonyms: protein amino acid binding
Parent terms: is a binding
Child terms with annotated genes: SNARE binding (98); opsonin binding (21); complement binding (25); farnesylated protein binding (1); G-protein alpha-subunit binding (31); fibronectin binding (29); p53 binding (71); opsin binding (5); dystroglycan binding (12); signaling receptor binding (1356); calmodulin binding (123); lamin binding (17); profilin binding (12); beta-catenin binding (105); cytoskeletal protein binding (962); transcription factor binding (592); Wnt-protein binding (31); growth factor binding (128); enzyme binding (2112); protein domain specific binding (603); cytokine binding (142); clathrin binding (47); cyclin binding (32); hemoglobin binding (9); GTP-dependent protein binding (24); beta-2-microglobulin binding (11); kininogen binding (2); heat shock protein binding (133); translation initiation factor binding (33); G-protein beta-subunit binding (24); G-protein gamma-subunit binding (2); haptoglobin binding (2); ubiquitin-like protein binding (112); copper-dependent protein binding (2); GTPase activating protein binding (12); apolipoprotein binding (18); very-low-density lipoprotein particle binding (5); inhibin binding (4); nodal binding (6); co-receptor binding (13); histone binding (172); identical protein binding (2226); X11-like protein binding (1); ATP-dependent protein binding (7); SMC family protein binding (1); laminin binding (25); proteoglycan binding (40); angiostatin binding (4); phosphatidylinositol 3-kinase binding (27); insulin binding (5); insulin receptor substrate binding (13); transmembrane transporter binding (148); S100 protein binding (14); alpha-catenin binding (11); gamma-catenin binding (12); dynein light chain binding (9); dynein heavy chain binding (14); dynein intermediate chain binding (37); TRAIL binding (5); SMAD binding (79)
Aspect: molecular function
Further genes annotated only to more specific terms: 1014
Evidence codes: IDA direct assay; IMP mutant phenotype; IPI physical interaction; ISS sequence or structural similarity; TAS traceable author statement

Genes annotated directly, continued:
- YES1: enables, IPI with EGFR PMID:15657067; IPI with MED28 PMID:16964398; IPI with CDCP1 PMID:21233420; IPI with FAS PMID:21713032; 77 more
- IVL (involucrin): enables, IPI with ACD PMID:21044950
- VRTN: enables, IPI with RAB3D PMID:32296183; IPI with RAB3A PMID:32296183; IPI with RAB3B PMID:32296183; IPI with EIF4A3 PMID:32296183; 6 more
- SF3B1: enables, IPI with SNIP1 PMID:15231748; IPI with SF3B6 PMID:16432215; IPI with SF3A2 PMID:17332742; IPI with RBM17 PMID:17589525; 31 more
- FRAT1: enables, IPI with GSK3A PMID:10481074; IPI with GSK3B PMID:11738041; IPI with DVL1 PMID:12556519; IPI with GSK3B PMID:23455922; 6 more
- STX17: enables, IPI with SNAP29 PMID:23217709; IPI with UniProtKB:P70280 PMID:23217709; IPI with VAMP8 PMID:23217709; IPI with VPS41 PMID:24554770; 23 more
- KBTBD2: enables, IDA (has input PIK3R1; has input CUL3) PMID:27708159
- NMB (neuromedin B): enables, IPI with BIRC2 PMID:25416956; IPI with BIRC2 PMID:25910212; IPI with GADD45G PMID:32296183; IPI with BIRC2 PMID:32296183
- SKA2: enables, IPI with SKA1 PMID:17093495; IPI with SKA1 PMID:19289083; IPI with SKA1 PMID:19360002; IPI with SKA1 PMID:26496610; 4 more
- RTF1: enables, IPI with CDC73 PMID:15923622; IPI with CDC73 PMID:16024656; IPI with PAF1 PMID:16024656; IPI with PAF1 PMID:19410543; 3 more
- MACROH2A1: enables, IPI with ATRX PMID:22391447; IPI with ERBB2 PMID:22589551; IPI with ERBB2 (occurs in nucleus; occurs in cytoplasm) PMID:22589551; IPI with ERICH2 PMID:25416956; 14 more
- PROSER2: enables, IPI with POT1 PMID:21044950; IPI with CLIC3 PMID:32296183; IPI with KAT5 PMID:32296183; IPI with PDCD10 PMID:32296183; 1 more
- SELENOV: enables, IPI with PRR20C PMID:25416956; IPI with GOLGA2 PMID:25416956; IPI with ZMIZ2 PMID:25416956; IPI with APPBP2 PMID:25416956; 7 more
- MKRN3: enables, IPI with UBE2D1 PMID:19549727; IPI with ENKD1 PMID:21516116; IPI with UniProtKB:P0C6X7-PRO_0000037311 PMID:22046132; IPI with MDM4 PMID:22493164; 159 more
- PRR12: enables, IPI with NIPBL, MAU2 PMID:39742660
- DCBLD2: enables, IPI with CRKL PMID:23770091; IPI with TSPAN2 PMID:32296183; IPI with MALL PMID:32296183; IPI with SLC60A2 PMID:32296183; 4 more
- ZBTB25 (zinc finger and BTB domain containing 25): enables, IPI with TRAF2 PMID:16189514; IPI with MDFI PMID:16189514; IPI with ZBTB1 PMID:20211142; IPI with SEPHS1 PMID:21516116; 29 more
- GABARAPL2: enables, IPI with ATG7 PMID:11096062; IPI with ULK1 PMID:11146101; IPI with ATG3 PMID:11825910; IPI with ATG4B PMID:16169070; 151 more
- FGF6: enables, IPI with NCALD PMID:32296183
- RWDD1: enables, IPI with DRG2 PMID:16189514; IPI with DRG1 PMID:16189514; IPI with DRG2 PMID:25416956; IPI with DRG1 PMID:25416956; 5 more
- DMWD: enables, IPI with USP12 PMID:33844468; IPI with USP46 PMID:33844468
- CRTC1: enables, IPI with CREB1 PMID:14506290; IPI with CREB1 PMID:20936779; IPI with CREB1 PMID:32296183; IPI with YWHAE PMID:35271311; 1 more
- ACR: enables, IPI with ZP3 PMID:15950651; IPI with ZP2 PMID:15950651; IPI with ZP4 PMID:15950651; IPI with SERPINA5 PMID:7521127
- CHAD: enables, IPI with CNPY4 PMID:28514442; IPI with CNPY4 PMID:33961781
- C1orf56: enables, IPI with CRX PMID:32296183; IPI with TCF4 PMID:32296183; IPI with REL PMID:32296183; IPI with INCA1 PMID:32296183; 1 more
- SCNN1A: enables, IPI with NEDD4L PMID:11244092; IPI with NEDD4 PMID:11359767; IPI with SCNN1G PMID:16423824; IPI with SCNN1G PMID:21775436; 2 more
- EFEMP2: enables, IPI with SGTA PMID:16189514; IPI with SGTB PMID:16189514; IPI with RHOXF2 PMID:16189514; IPI with UBQLN1 PMID:16189514; 116 more
- NCDN (neurochondrin): enables, IPI with TINF2 PMID:21044950; IPI with TLE5 PMID:25416956; IPI with EFHC2 PMID:25416956; IPI with KRT75 PMID:32296183; 4 more
- PPP6R2 (protein phosphatase 6 regulatory subunit 2): enables, IPI with NFKBIE PMID:14743216; IPI with NFKBIE PMID:16769727; IPI with PPP6C PMID:16769727; IPI with PPP6C PMID:18186651; 11 more
- ZNF641: enables, IPI with LMO2 PMID:32296183; IPI with LMO1 PMID:32296183; IPI with LMO3 PMID:32296183; IPI with SCNM1 PMID:32296183; 10 more
- ALX4: enables, IPI with IQUB PMID:32296183; IPI with PARVG PMID:32296183
- DYNLRB1: enables, IPI with DYNC1I1 PMID:16189514; IPI with DYNC1I2 PMID:24986880; IPI with DYNC1I2 PMID:25416956; IPI with DYNC2I2 PMID:30649997; 4 more
- CD151: enables, IPI with ITGB4 (occurs in hemidesmosome) PMID:10811835; IPI with ITGA6 (occurs in focal adhesion) PMID:10811835; IPI with ITGA3 (occurs in basal part of cell; occurs in hemidesmosome; occurs in extracellular region) PMID:10811835; IPI with ITGA3 (occurs in basal part of cell; occurs in hemidesmosome; occurs in extracellular region) PMID:14557253; 13 more
- CEACAM6: enables, IPI with CEACAM1 PMID:21982860; IPI with CEACAM8 PMID:21982860; IPI with CARTPT PMID:21982860; IPI with CEACAM8 PMID:26483485; 29 more
- CRACR2B: enables, IPI with TCEANC PMID:25416956; IPI with USP2 PMID:32296183; IPI with ZBTB25 PMID:32296183; IPI with PSMB3 PMID:32296183; 9 more
- IL17RE: enables, IPI with IL17RA PMID:21993848
- BAZ2B (bromodomain adjacent to zinc finger domain 2B): enables, IPI with SMARCA5 PMID:10662543; IPI with ZBTB14 PMID:25416956; IPI with FXR2 PMID:25416956; IPI with CTBP2 PMID:25416956; 14 more
- SMIM11: enables, IPI with ASPH PMID:32296183; IPI with CERS4 PMID:32296183; IPI with UBQLN2 PMID:32296183
- FGB: enables, IPI with UniProtKB:P00735 PMID:12706644; IPI with UniProtKB:P27958-PRO_0000037566 (occurs in host cell cytoplasm) PMID:20162731
- HDAC11 (histone deacetylase 11): enables, IPI with MSH2 PMID:26221039; IPI with NRM PMID:32296183; IPI with HSD17B11 PMID:33961781; IPI with HSD17B11 PMID:40205054
- MARF1: enables, IPI with GSC2 PMID:32296183; IPI with PEX14 PMID:32296183; IPI with TCF4 PMID:32296183; IPI with WDR5 PMID:32296183; 2 more
- MAP4K3: enables, IPI with GRB2 PMID:17474147; IPI with GRB2 PMID:20936779; IPI with UniProtKB:Q02111 PMID:21983831; IPI with PRKCQ PMID:21983831; 4 more
- ACTL7A: enables, IPI with TES PMID:21278383; IPI with ACTL9 PMID:33626338; IPI with CYLC1 PMID:38573307
- NKD1: enables, IPI with PPP2R3A PMID:15687260; IPI with PPP2R3A PMID:16567647; IPI with CYSRT1 PMID:32296183; IPI with KRTAP5-9 PMID:32296183; 10 more
- PSME1: enables, IPI with PSME2 PMID:16189514; IPI with PSME2 PMID:32296183; IPI with GSN PMID:32814053; IPI with FGFR3 PMID:32814053; 8 more
- ADAM9: enables, IPI with MAD2L2 PMID:10527948; IPI with SH3GL2 PMID:10531379; IPI with MAD2L2 PMID:10531379; IPI with PACSIN3 PMID:10531379; 5 more
- EPHB2: enables, IPI with NUP153 PMID:17255949; IPI with SPSB4 PMID:28931592; IPI with SPSB1 PMID:28931592; IPI with PHYH PMID:32814053; 12 more
- GSTO1: enables, IPI with HSPB1 PMID:25277244
- TMEM114: enables, IPI with EMP1 PMID:32296183
- APPL1: enables, IPI with AKT2 PMID:10490823; IPI with PIK3CA PMID:10490823; IPI with DCC PMID:12011067; IPI with RAB5A PMID:15016378; 79 more
- CFAP300: enables, IPI with DNAAF2 PMID:29727692
- DOCK11: enables, IPI with RCC2 PMID:25074804
- LAMTOR4: enables, IPI with LAMTOR1 (occurs in lysosome) PMID:22980980; IPI with LAMTOR5 PMID:23414517; IPI with LAMTOR5 PMID:25416956; IPI with LAMTOR5 PMID:25561175; 13 more
- IDS (iduronate 2-sulfatase): enables, IPI with SUMF2 PMID:15962010
- ITGB1: enables, IPI with ITGA2 PMID:10397731; IPI with FLNA PMID:10604475; IPI with FLNB PMID:10676904; IPI with TLN1 PMID:11279249; 71 more
- RNF138: enables, IPI with UBE2K PMID:19549727; IPI with UBE2K PMID:25416956; IPI with XRCC5 PMID:26502055; IPI with UBE2K PMID:27173435; 27 more
- ALAS2: enables, IPI with SUCLA2 PMID:10727444; IPI with SUCLA2 PMID:14643893; IPI with VHL PMID:16234850; IPI with BANP PMID:25416956; 2 more
- NEDD4L: enables, IPI with SCNN1A PMID:11244092; IPI with SCNN1B PMID:11244092; IPI with SCNN1G PMID:11244092; IPI with YWHAH PMID:15677482; 34 more
- TRMT13: enables, IPI with GRID2IP PMID:36115835; IPI with MPDZ PMID:36115835; IPI with DLG4 PMID:36115835; IPI with APBA1 PMID:36115835; 17 more
- CCL27: enables, IPI with CCL5 PMID:28381538; IPI with CCL11 PMID:28381538
- LARP1: enables, IPI with YWHAZ PMID:15161933; IPI with PABPC1 PMID:20430826; IPI with PABPC1 PMID:24532714; IPI with KASH5 PMID:25416956; 6 more
- NHLRC4 (NHL repeat containing 4): enables, IPI with TLX3 PMID:32296183; IPI with PRKAB2 PMID:32296183; IPI with OTX1 PMID:32296183; IPI with PITX1 PMID:32296183; 15 more
- FSAF1: enables, IPI with GEM PMID:32296183; IPI with KAT5 PMID:32296183; IPI with UTP3 PMID:32296183
- ATP4B: enables, IPI with CCNDBP1 PMID:25416956; IPI with GPR42 PMID:32296183; IPI with ZC4H2 PMID:32296183
- NEMP1 (nuclear envelope integral membrane protein 1): enables, IPI with CLRN2 PMID:32296183; IPI with UPK1B PMID:32296183; IPI with C5 PMID:32296183; IPI with ASGR1 PMID:32296183; 26 more
- EOGT: enables, IPI with FAM209A PMID:32296183; IPI with SLC7A14 PMID:32296183; IPI with SLC13A4 PMID:32296183
- CD302 (CD302 molecule): enables, IPI with GET1 PMID:32296183; IPI with IL7R PMID:32296183; IPI with CD53 PMID:32296183; IPI with OPRM1 PMID:32296183; 6 more
- PEAR1: enables, IPI with MXI1 PMID:32296183; IPI with NUFIP2 PMID:32296183; IPI with KRTAP4-5 PMID:32296183; IPI with SVEP1 PMID:36792666
- ABHD4: enables, IPI with PLIN3 PMID:32296183; IPI with IGFBP5 PMID:32296183; IPI with COL4A5 PMID:32296183; IPI with REEP5 PMID:32296183; 8 more
- SAMD11: enables, IPI with RTL8C PMID:32296183; IPI with KRT34 PMID:32296183; IPI with JMJD7 PMID:32296183; IPI with PRR20D PMID:32296183; 15 more
- FTL: enables, IPI with FTH1 PMID:16169070; IPI with FTH1 PMID:16189514; IPI with UniProtKB:Q9NRJ1 PMID:17143515; IPI with NAMPT PMID:18486613; 30 more
- HEATR5A: enables, IPI with NTAQ1 PMID:32296183
- NOL4L: enables, IPI with CTBP2 PMID:25416956; IPI with CTBP1 PMID:25416956; IPI with CTBP2 PMID:35271311
- USB1 (U6 snRNA biogenesis phosphodiesterase 1): enables, IPI with PLRG1, CDC5L, PRPF19 PMID:23022480
- PAN3: enables, IPI with PAN2 (occurs in cytoplasm) PMID:14583602; IPI with PABPC1 PMID:17595167; IPI with PAN2 (occurs in cytoplasm) PMID:19615732; IPI with TNRC6A PMID:21981923; 5 more
- YIPF6: enables, IPI with YIPF2 PMID:16189514; IPI with YIPF2 PMID:25416956; IPI with YIPF1 PMID:25416956; IPI with YIPF2 PMID:28286305; 86 more
- TPM1: enables, IPI with KXD1 PMID:16189514; IPI with TNNT1 PMID:21516116; IPI with TFPT PMID:25416956; IPI with TNNT1 PMID:25416956; 31 more
- LENEP: enables, IPI with TMEM72 PMID:32296183
- FFAR4: enables, IPI with ARRB2 PMID:22282525
- GUCY2C: enables, IPI with NHERF4 PMID:11950846
- ANLN: enables, IPI with MARCHF10 PMID:25416956
- GAGE2D: enables, IPI with GMCL2 PMID:16189514; IPI with GMCL2 PMID:25416956
- AAMDC: enables, IPI with ACY3 PMID:25416956; IPI with GORASP2 PMID:25416956; IPI with VPS9D1 PMID:32296183; IPI with APP PMID:32814053; 4 more
- PRR7: enables, IPI with JUN PMID:27458189; IPI with NEDD4 PMID:33961781; IPI with NEDD4 PMID:35044719
- HOXD3: enables, IPI with UniProtKB:P09022 (occurs in nucleus) PMID:23088713; IPI with HOXC8 PMID:32296183; IPI with IGFN1 PMID:32296183; IPI with NFKBID PMID:32296183; 1 more
- TPRA1: enables, IPI with NLGN3 PMID:25464930; IPI with GPR25 PMID:32296183
- SPOUT1: enables, IPI with INCA1 PMID:21750715
- BTNL3: enables, IPI with BTNL8 PMID:29339503
- TBC1D24: enables, IPI with ARF6 PMID:20727515
- FBXO7: enables, IPI with DLGAP5 PMID:15145941; IPI with SKP1 PMID:16278047; IPI with XPO1 PMID:21378169; IPI with SKP1 (occurs in nucleus) PMID:21378169; 23 more
- APBA2: enables, IPI with NECAB3 PMID:10833507; IPI with CLSTN1 PMID:17332754; IPI with USP20 PMID:19615732; IPI with APBA1 PMID:28514442; 413 more
- EIF3G: enables, IPI with EIF3B (occurs in nucleus; occurs in cytoplasm) PMID:14688252; IPI with AIFM1 PMID:17094969; IPI with EIF3I PMID:17094969; IPI with EIF3B (occurs in nucleus; occurs in cytoplasm) PMID:18599441; 21 more
- ABCF3: enables, IPI with TRIM27 PMID:21516116; IPI with FCHSD2 PMID:25416956; IPI with TRIM27 PMID:25416956; IPI with TRIM27 PMID:26871637; 1 more
- VAPB: enables, IPI with UniProtKB:O93077 PMID:16227268; IPI with UniProtKB:Q03463-PRO_0000278740 (occurs in host cell cytoplasm) PMID:16227268; IPI with VAPA PMID:16227268; IPI with HACD3 PMID:18160438; 74 more
- URI1: enables, IPI with GTF2F2 PMID:12737519; IPI with POLR2E PMID:12737519; IPI with GTF2F1 PMID:12737519; IPI with DMAP1 PMID:15367675; 34 more
- VAPA: enables, IPI with UniProtKB:P27958-PRO_0000037576 (occurs in host intracellular membrane-bounded organelle; occurs in viral replication complex) PMID:10544080; IPI with UniProtKB:P27958-PRO_0000037577 PMID:10544080; IPI with VAPB PMID:16227268; IPI with UniProtKB:P27958-PRO_0000037576 (occurs in host intracellular membrane-bounded organelle; occurs in viral replication complex) PMID:16227268; 98 more
- RANBP3L: enables, IPI with GOLGA6L9 PMID:32296183; IPI with GOLGA2 PMID:32296183; IPI with TRIP6 PMID:32296183; IPI with MTUS2 PMID:32296183; 2 more
- FAM111A: enables, IPI with UniProtKB:P03070 PMID:23093934; IPI with PCNA PMID:24561620
- RTL8C: enables, IPI with PEG10 PMID:25416956; IPI with UBQLN1 PMID:25416956; IPI with PEG10 PMID:28514442; IPI with GPANK1 PMID:32296183; 9 more
- GKN1: enables, IPI with AQP6 PMID:32296183; IPI with FAM209A PMID:32296183; IPI with TMEM179B PMID:32296183; IPI with PLPP6 PMID:32296183; 11 more
- SEMA4A: enables, IPI with PLXND1 PMID:17318185; IPI with PLXND1 PMID:35922511
- GNG8: enables, IPI with CXCR5 PMID:23773523
- ZDHHC6: enables, IPI with AMFR PMID:22728137; IPI with SELENOK PMID:25368151; IPI with ZDHHC16 PMID:28826475
- CBLIF: enables, IPI with CUBN PMID:20237569; IPI with SLC22A23 PMID:32296183; IPI with FFAR2 PMID:32296183; IPI with SLC7A1 PMID:32296183; 3 more
- SPRY4: enables, IPI with TESK1 PMID:12027893; IPI with TESK1 PMID:15584898; IPI with CBL PMID:18273061; IPI with ZDHHC17 PMID:24705354; 40 more
- AKT2: enables, IPI with APPL1 PMID:10490823; IPI with TCL1B PMID:10983986; IPI with MTCP1 PMID:10983986; IPI with TCL1A PMID:10983986; 21 more
- LIN7A: enables, IPI with PALS2 PMID:11311936; IPI with CASK PMID:16688213; IPI with KCNJ4 PMID:16855024; IPI with CASK PMID:24366813; 35 more
- RAB30: enables, IPI with USP6NL PMID:16086013; IPI with AGTRAP PMID:32296183
- C1orf74: enables, IPI with IGFBP6 PMID:32296183; IPI with REL PMID:32296183; IPI with MBD3L1 PMID:32296183; IPI with TEKT1 PMID:32296183; 2 more
- TSPAN2: enables, IPI with GRB2 (occurs in cell projection membrane) PMID:25814554; IPI with PIK3R3 (occurs in cytosol) PMID:25814554; IPI with BSCL2 PMID:32296183; IPI with CLDN5 PMID:32296183; 37 more
- PHYKPL: enables, IPI with POT1 PMID:21044950; IPI with USO1 PMID:25416956; IPI with VAC14 PMID:25416956; IPI with VAC14 PMID:29892012; 2 more
- ANXA5: enables, IPI with TINF2 PMID:21044950; IPI with GSC2 PMID:32296183; IPI with WFS1 PMID:32814053; IPI with HSPB1 PMID:32814053; 1 more
- ANKRD45: enables, IPI with UniProtKB:Q96E03 PMID:25416956; IPI with UniProtKB:P43356 PMID:32296183; IPI with LHX3 PMID:32296183; IPI with HTT PMID:32814053; 1 more
- SLC9B2: enables, IPI with PGRMC2 PMID:32296183
- CNR2: enables, IPI with SQSTM1 (occurs in plasma membrane) PMID:31616248; IPI with PEDS1-UBE2V1 PMID:32296183; IPI with UniProtKB:P13236 PMID:32296183; IPI with COMT PMID:32296183; 22 more
- DVL3: enables, IPI with DVL1 PMID:10330181; IPI with UniProtKB:O70239 PMID:10330181; IPI with PPM1A PMID:10644691; IPI with UniProtKB:Q9H2H0 PMID:11113207; 184 more
- HNF1B (HNF1 homeobox B): enables, IPI with HNF1A PMID:1677179; IPI with PCBD1 PMID:20211142; IPI with UniProtKB:P29674 PMID:21281489; IPI with CRX PMID:32296183; 14 more
- GOLPH3: enables, IPI with VPS35 PMID:19553991; IPI with MYO18A (occurs in Golgi apparatus) PMID:19837035; IPI with UniProtKB:P12520 PMID:22190034; IPI with GCNT1 (occurs in Golgi apparatus) PMID:23027862; 3 more
- LRPAP1: enables, IPI with SORT1 PMID:10085125; IPI with SORL1 PMID:11294867; IPI with LRP1 PMID:17326667; IPI with SORL1 PMID:17326667; 19 more
- KRT16: enables, IPI with TCHP PMID:15731013; IPI with UniProtKB:A2BDD9 PMID:32296183; IPI with HGS PMID:32296183; IPI with KRT86 PMID:32296183; 54 more
- SMG7: enables, IPI with UPF1 PMID:14636577; IPI with UPF3A PMID:14636577; IPI with SMG5 PMID:14636577; IPI with SMG6 PMID:20930030; 4 more
- SYTL5: enables, IPI with UniProtKB:P35279 PMID:12051743; IPI with UniProtKB:P63011 PMID:12051743; IPI with UniProtKB:Q9ERI2 PMID:12051743; IPI with RAB27B PMID:25416956; 14 more
- ESYT1: enables, IPI with YWHAZ PMID:15161933; IPI with ESYT2 (occurs in cortical endoplasmic reticulum) PMID:22119785; IPI with ESYT2 (occurs in cortical endoplasmic reticulum) PMID:23791178; IPI with ESYT3 (occurs in cortical endoplasmic reticulum) PMID:23791178; 5 more
- AHCYL1: enables, IPI with SLC4A4 PMID:16769890; IPI with ITPR1 PMID:16793548; IPI with UniProtKB:P26432 PMID:18829453; IPI with ITPR1 PMID:19220705; 47 more
- KRTAP10-5 (keratin associated protein 10-5): enables, IPI with UniProtKB:A1L3X4 PMID:25416956; IPI with ZNF320 PMID:25416956; IPI with BMP7 PMID:25416956; IPI with ZNF785 PMID:25416956; 151 more
- RNF130: enables, IPI with GRID2IP PMID:36115835; IPI with MPDZ PMID:36115835; IPI with DLG4 PMID:36115835; IPI with TJP1 PMID:36115835; 12 more
- DERL1: enables, IPI with UniProtKB:P09727 PMID:15215856; IPI with VCP PMID:15215856; IPI with SELENOS PMID:15215856; IPI with CFTR PMID:16901789; 34 more
- PSKH1: enables, IPI with HSP90AB1 PMID:22939624; IPI with HSP90AB1 PMID:32707033
- ADRA1B: enables, IPI with CAVIN4 PMID:24567387
- ZNF526: enables, IPI with ZBTB24 PMID:32296183; IPI with PHF1 PMID:32296183; IPI with ZNF264 PMID:32296183; IPI with THAP12 PMID:32296183; 49 more
- ZBTB43: enables, IPI with ARRB1 PMID:16189514; IPI with ZNF417 PMID:16189514; IPI with LNX1 PMID:16189514; IPI with ZBTB24 PMID:25416956; 33 more
- DHX58: enables, IPI with RIGI PMID:17190814; IPI with UniProtKB:P11207 PMID:19403670; IPI with UniProtKB:P30927 PMID:19403670; IPI with UniProtKB:Q9EMA9 PMID:19403670; 11 more
- TM2D1: enables, IPI with APP PMID:32814053; IPI with CASP1 PMID:32814053; IPI with APLP2 PMID:32814053
- AP3M1: enables, IPI with OCA2 PMID:19116314; IPI with CRMP1 PMID:25416956; IPI with AGTRAP PMID:25416956; IPI with TRIM9 PMID:25416956; 19 more
- MRPL15: enables, IPI with CCNDBP1 PMID:21516116; IPI with CCNDBP1 PMID:25416956; IPI with RUNDC3A PMID:25416956; IPI with CCNDBP1 PMID:32296183; 2 more
- RAB26: enables, IPI with ADRA2B PMID:23105096; IPI with OIP5 PMID:32296183; IPI with KRT33B PMID:32296183; IPI with FHL5 PMID:32296183; 1 more
- TMT1A: enables, IPI with NDUFS3 PMID:32814053; IPI with GSN PMID:32814053; IPI with PRKCA PMID:32814053; IPI with FGFR3 PMID:32814053; 8 more
- HMG20A: enables, IPI with DTNB PMID:16189514; IPI with HPCAL1 PMID:16189514; IPI with MAGOHB PMID:16189514; IPI with TESC PMID:16189514; 66 more
- PPFIA4: enables, IPI with ERC2 PMID:12923177
- FGFR2: enables, IPI with FGF1 PMID:10618369; IPI with FGF2 PMID:10830168; IPI with FGF1 PMID:11069186; IPI with FGF2 PMID:11390973; 17 more
- RBPMS2: enables, IPI with EEF2 PMID:25064856; IPI with RBPMS2 PMID:25064856; IPI with RBFOX2 PMID:28514442; IPI with ZBTB32 PMID:32296183; 62 more
- APC (APC regulator of Wnt signaling pathway): enables, IPI with AXIN1 PMID:10811618; IPI with ARHGEF4 PMID:10947987; IPI with BUB3 PMID:11283619; IPI with SIAH1 PMID:11389840; 109 more
- NUTM1: enables, IPI with ZMYND10 PMID:25416956; IPI with NEBL PMID:25416956; IPI with ALOX5 PMID:25416956; IPI with LMO2 PMID:25416956; 22 more
- HERPUD2: enables, IPI with SLC7A1 PMID:32296183; IPI with EFNA5 PMID:32296183; IPI with TMBIM6 PMID:32296183; IPI with UBE2B PMID:32296183; 11 more
- NRIP1 (nuclear receptor interacting protein 1): enables, IPI with YWHAE PMID:1266503; IPI with UniProtKB:O88712 PMID:14736873; IPI with UniProtKB:P56546 PMID:14736873; IPI with LDOC1 PMID:16189514; 20 more
- ABCC8: enables, IPI with KCNJ11 PMID:19805355
- CIAPIN1: enables, IPI with GLRX3 PMID:16189514; IPI with GLRX3 PMID:21516116; IPI with GLRX3 PMID:25416956; IPI with MEOX2 PMID:25416956; 15 more
- ANP32B: enables, IPI with KPNA1 PMID:21988832; IPI with SDCBP PMID:25416956; IPI with KPNA5 PMID:25416956; IPI with MEOX2 PMID:25416956; 16 more
- KLHL26: enables, IPI with NUDCD3 PMID:25036637; IPI with FOXH1 PMID:32296183; IPI with PRR35 PMID:32296183; IPI with AQP1 PMID:32296183; 11 more
- HPS1: enables, IPI with HPS4 (occurs in cytoplasm) PMID:12756248; IPI with HPS4 (occurs in cytoplasm) PMID:20048159; IPI with HPS4 (occurs in cytoplasm) PMID:23084991
- GNPDA1: enables, IPI with MAGEA11 PMID:25416956; IPI with PRTFDC1 PMID:25416956
- CYBB: enables, IPI with S100A8, S100A9 PMID:22808130; IPI with CYBC1 PMID:28351984; IPI with CYBC1 PMID:32296183; IPI with CYBA PMID:3305576
- ZNF217 (zinc finger protein 217): enables, IPI with UniProtKB:P56546 PMID:16940172; IPI with UniProtKB:Q9Z2F5 PMID:16940172
- SPIRE1: enables, IPI with BBS4 PMID:32296183; IPI with ATP1A3 PMID:32814053; IPI with PECAM1 PMID:32814053; IPI with PLD1 PMID:32814053
- MMRN2: enables, IPI with VEGFA PMID:22020326; IDA (occurs in extracellular matrix; has input CLEC14A) PMID:25745997; IPI with RHBDD2 PMID:32296183
- LYRM2: enables, IPI with FAM9B PMID:25416956; IPI with FAM9B PMID:31515488
- VTI1B: enables, IPI with STX8 PMID:16189514; IPI with CLINT1 PMID:18033301; IPI with STX8 PMID:21516116; IPI with PTPN5 PMID:25416956; 40 more
- PRKD2: enables, IPI with CASK PMID:15231748; IPI with PTPN3 PMID:15231748; IPI with GORASP1 PMID:15231748; IPI with GRIP1 PMID:15231748; 34 more
- PATL2: enables, IPI with LSM1 PMID:20584987
- PWWP2B: enables, IPI with PSMA3 PMID:25416956; IPI with UniProtKB:O09106 PMID:30228260; IPI with UniProtKB:Q8K4B0 PMID:30228260; IPI with GOLGA6L9 PMID:32296183; 1 more
- CCDC85C: enables, IPI with PLK4 PMID:38185225
- BACH1: enables, IPI with MAFG PMID:20102225; IPI with MAF PMID:20102225; IPI with ATF2 PMID:20102225; IPI with ATF7 PMID:20102225; 27 more
- BLVRA (biliverdin reductase A): enables, IPI with MAPK1 PMID:18463290; IPI with LNX1 PMID:25416956; IPI with LNX1 PMID:29892012; IPI with LNX1 PMID:31515488
- HEMK1: enables, IPI with CHN1 PMID:25416956; IPI with CDC23 PMID:25416956; IPI with CHN1 PMID:31515488; IPI with HEATR9 PMID:32296183; 18 more
- CABP1: enables, IPI with CACNA1A PMID:11865310; IPI with CACNA1C PMID:15140941; IPI with CACNA1C PMID:21134641
- RALGPS2: enables, IPI with SFN PMID:15778465; IPI with OSBPL3 PMID:32296183; IPI with YWHAE PMID:35271311; IPI with SFN PMID:36931259; 1 more
- ANKRD1 (ankyrin repeat domain 1): enables, IPI with MYPN PMID:11309420; IPI with FHL2 PMID:19608030; IPI with TLN1 PMID:19608030; IPI with SPANXN2 PMID:32296183; 5 more
- VIPAS39: enables, IPI with VPS33B (occurs in perinuclear region of cytoplasm) PMID:16189514; IPI with VPS41 PMID:19109425; IPI with UniProtKB:Q8R307 PMID:19109425; IPI with UniProtKB:Q91W86 PMID:19109425; 15 more
- GFPT2: enables, IPI with POT1 PMID:21044950; IPI with GFPT1 PMID:33961781; IPI with GFPT1 PMID:40205054
- METTL14: enables, IPI with WTAP PMID:24316715; IPI with METTL3 PMID:24316715; IPI with METTL3 PMID:24394384; IPI with METTL3 PMID:26496610; 5 more
- MEF2A: contributes to, IPI with CREBBP PMID:16043483 | enables, IPI with PITX2 PMID:15466416; IPI with CREBBP PMID:16043483; IPI with SUMO1 PMID:19684601; IPI with UniProtKB:P70257-2 PMID:20178747; 5 more
- SPRR3: enables, IPI with UniProtKB:P08587 PMID:10510474; IPI with TGM1 PMID:10510474; IPI with JOSD2 PMID:28514442; IPI with JOSD2 PMID:33961781
- ARL5B (ARF like GTPase 5B): enables, IPI with FNDC11 PMID:32296183
- ACSM1: enables, IPI with PRC1 PMID:28514442; IPI with UniProtKB:P43356 PMID:32296183; IPI with MTUS2 PMID:32296183; IPI with CMTM5 PMID:32296183; 2 more
- ZXDC: enables, IPI with CIITA PMID:16600381; IPI with CIITA PMID:17493635; IPI with ZXDA PMID:17493635; IPI with ZXDA PMID:17696781; 26 more
- VENTX: enables, IPI with DAB1 PMID:25416956; IPI with KRTAP12-2 PMID:25416956; IPI with KRTAP12-4 PMID:25416956; IPI with C1orf94 PMID:25416956; 82 more
- FLACC1: enables, IPI with SULT2B1 PMID:16189514; IPI with SULT2B1 PMID:19060904; IPI with SULT2B1 PMID:25416956; IPI with STK16 PMID:25416956; 20 more
- NAT2: enables, IPI with RAD51 (occurs in nucleus) PMID:25640309; IPI with ATM PMID:25640309; IPI with MBD4 PMID:32296183
- PRND: enables, IPI with TREX1 PMID:32296183
- DEFB124: enables, IPI with PGRMC1 PMID:32296183; IPI with NCK2 PMID:32296183
- EBI3: enables, IPI with IL27 PMID:20974977; IPI with IL6ST, IL27RA, IL27 PMID:36930708; IPI with IL12A PMID:9342359
- SLC26A11: enables, IPI with SMIM1 PMID:32296183
- NDRG4: enables, IPI with ARL6IP1 PMID:25416956; IPI with AGTRAP PMID:25416956; IPI with CMTM5 PMID:25416956; IPI with RABAC1 PMID:25416956; 42 more
- CHRNA9: enables, IPI with UniProtKB:P60616 PMID:25282151
- GBP6: enables, IPI with GBP7 PMID:28514442; IPI with GBP7 PMID:33961781
- STMP1 (short transmembrane mitochondrial protein 1): enables, IPI with SGTA PMID:32296183
- RSPH3: enables, IPI with ROPN1L PMID:25416956; IPI with ROPN1L PMID:31515488; IPI with PRKAR1A PMID:32296183; IPI with MLH1 PMID:32296183; 5 more
- GMDS: enables, IPI with NTAQ1 PMID:25416956; IPI with KCNAB3 PMID:32296183; IPI with NTAQ1 PMID:32296183
- EBNA1BP2 (EBNA1 binding protein 2): enables, IPI with BRIX1 PMID:28514442; IPI with FAM9B PMID:32296183; IPI with CEP70 PMID:32296183; IPI with BRIX1 PMID:32296183; 2 more
- IST1: enables, IPI with APEH PMID:16189514; IPI with ATXN1 PMID:16713569; IPI with CHMP1B PMID:19129479; IPI with VPS37B PMID:19129479; 29 more
- GSE1: enables, IPI with RBPMS PMID:16189514; IPI with RCOR3 PMID:16189514; IPI with RCOR3 PMID:19060904; IPI with RUNX1T1 PMID:25416956; 27 more
- DNAAF10: enables, IPI with RPAP3 PMID:18538670; IPI with PIH1D1 PMID:21078300; IPI with RPAP3 PMID:25036637; IPI with RPAP3 PMID:33961781
- MCHR1: enables, IPI with RAMP1 (occurs in plasma membrane) PMID:39083597; IPI with RAMP2 (occurs in plasma membrane) PMID:39083597; IPI with RAMP3 (occurs in plasma membrane) PMID:39083597
- HCLS1: enables, IPI with SH2D4A PMID:16189514; IPI with TERF1 PMID:21044950; IPI with WIPF1 PMID:21398607; IPI with SH2D4A PMID:25416956; 3 more
- RBMX: enables, IPI with KHDRBS3 PMID:10332027; IPI with KHDRBS1 PMID:10332027; IPI with KHDRBS3 PMID:10749975; IPI with HNRNPK PMID:10749975; 61 more
- GPR4: enables, IPI with RAMP1 (occurs in plasma membrane) PMID:39083597; IPI with RAMP2 (occurs in plasma membrane) PMID:39083597; IPI with RAMP3 (occurs in plasma membrane) PMID:39083597
- LYPD6: enables, IPI with CHRNB2 PMID:27344019; IPI with CHRNA5 PMID:27344019; IPI with CHRNB4 PMID:27344019; IPI with CHRNA3 PMID:27344019; 4 more
- CAVIN3 (caveolae associated protein 3): enables, IPI with CAV1 PMID:19262564; IPI with EPS15L1 PMID:19262564; IPI with CAV1 PMID:24013648; IPI with CAVIN1 PMID:24013648; 36 more
- ETFA: enables, IPI with HSCB (occurs in intracellular organelle) PMID:24606901; IPI with CFTR PMID:26618866; IPI with ETFB PMID:27499296; IPI with ETFRF1 PMID:27499296; 6 more
- PARP14: enables, IPI with PARP15 PMID:23473667; IPI with PARP10 PMID:23473667
- ACD (ACD shelterin complex subunit and telomerase recruitment factor): enables, IPI with TINF2 PMID:15181449; IPI with POT1 PMID:15181449; IPI with TINF2 (occurs in chromosome, telomeric region) PMID:15231715; IPI with TINF2 PMID:15380063; 48 more
- FOXG1: enables, IPI with KDM5B PMID:12657635; IPI with TLE1 PMID:24356439
- ANGPTL2: enables, IPI with LILRB2 PMID:22660330; IPI with LILRB2 PMID:24899623
- SALL4: enables, IPI with BEND3 PMID:21914818
- CYBC1: enables, IPI with ETS1 PMID:20195357; IPI with KASH5 PMID:25416956; IPI with CYBB PMID:28351984; IPI with PEX12 PMID:32296183; 59 more
- WNT2: enables, IPI with SFRP1 PMID:10347172; IPI with HSPA5 PMID:28514442; IPI with HSPA5 PMID:33961781
- LPAR3: enables, IPI with MGST3 PMID:32296183; IPI with TFEC PMID:32296183; IPI with PGRMC2 PMID:32296183; IPI with FFAR2 PMID:32296183; 49 more
- LSM14B: enables, IPI with DDX6 PMID:31422817; IPI with TCEANC PMID:32296183; IPI with NTAQ1 PMID:32296183; IPI with HOMER3 PMID:32296183; 2 more
- IFIT5 (interferon induced protein with tetratricopeptide repeats 5): enables, IPI with IKBKB, CHUK, MAP3K7, IKBKG PMID:26334375
- KRABD2: enables, IPI with HDAC7 PMID:32296183
- EXOG (exo/endonuclease G): enables, IPI with ZER1 PMID:33961781
- NTF4: enables, IPI with BDNF PMID:10631974; IPI with BDNF PMID:25241761; IPI with ADAMTSL4 PMID:25416956; IPI with TRIM68 PMID:28514442; 4 more
- UPK1B: enables, IPI with CATSPERH PMID:32296183; IPI with NEMP1 PMID:32296183; IPI with FFAR2 PMID:32296183; IPI with SPINT1 PMID:32296183; 44 more
- SEH1L: enables, IPI with NUP85 PMID:24315095; IPI with NUP85 PMID:26391640; IPI with SEC13 PMID:26496610; IPI with NUP85 PMID:26496610; 4 more
- POLR2E: enables, IPI with URI1 PMID:12737519; IPI with URI1 PMID:15923622; IPI with URI1 PMID:24981860; IPI with GTF2B PMID:27193682; 18 more
- TTYH2: enables, IPI with NEDD4L PMID:18577513; IPI with COPB1 PMID:30670146; IPI with UniProtKB:A5PKU2 PMID:32296183
- AKIRIN2: enables, IPI with SPG21 PMID:16189514; IPI with SPG21 PMID:28514442; IPI with SPG21 PMID:31515488; IPI with SORBS3 PMID:32296183; 9 more
- A1CF: enables, IPI with APOBEC1 PMID:10669759; IPI with TNPO2 PMID:12896982; IPI with RBM47 PMID:24916387; IPI with CAVIN2 PMID:25416956; 20 more
- APOB: enables, IPI with UniProtKB:P27958-PRO_0000037576 PMID:16203724; IPI with UniProtKB:P29991-PRO_0000037946 PMID:21911577; IPI with PCSK9 PMID:22580899; IPI with LDLR PMID:24447298; 6 more
- PPP1R14B: enables, IPI with LIMK2 PMID:32707033; IPI with LIMK2 PMID:33961781
- ARHGEF40: enables, IPI with CBY2 PMID:25416956; IPI with GPSM2 PMID:32296183
- IL10: enables, IPI with IL10RA PMID:11485736; IPI with IL10RB PMID:12513909; IPI with IL10RA PMID:12513909; IPI with IL10RA PMID:15837194; 9 more
- EPG5: enables, IPI with RAN PMID:29130391
- ARID5A: enables, IPI with ESR1 PMID:15941852; IPI with ATXN1 PMID:16713569; IPI with ATXN1 PMID:23275563; IPI with KRTAP12-2 PMID:25416956; 113 more
- ARHGEF38: enables, IPI with SNAPC5 PMID:32296183; IPI with UniProtKB:G5E9A7 PMID:32814053; IPI with HRAS PMID:32814053; IPI with GSN PMID:32814053; 4 more
- PDZD2: enables, IPI with NRXN1 PMID:12421765; IPI with UniProtKB:K9N5R3 PMID:33864728; IPI with UniProtKB:P59637 PMID:33864728; IPI with SLC15A5 PMID:36115835; 30 more
- DECR2 (2,4-dienoyl-CoA reductase 2): enables, IPI with VPS26C PMID:32296183; IPI with UniProtKB:P51784 PMID:32296183; IPI with C14orf119 PMID:32296183; IPI with OSGIN1 PMID:32296183; 1 more
- SNRPB: enables, IPI with UniProtKB:Q16637 PMID:10500148; IPI with GEMIN5 PMID:11714716; IPI with GEMIN6 PMID:11748230; IPI with GEMIN7 PMID:12065586; 96 more
- S100A4: enables, IPI with MYH9 PMID:14640694; IPI with MYH9 PMID:15479433; IPI with S100A1 PMID:16189514; IPI with TP53 (occurs in nucleus) PMID:19740107; 28 more
- INPP1: enables, IPI with UniProtKB:Q6FHY5 PMID:26871637
